response to glucose
Danio rerio, Gene Ontology annotations

Any process that results in a change in state or activity of a cell or an organism (in terms of movement, secretion, enzyme production, gene expression, etc.) as a result of a glucose stimulus.

Identifier: GO:0009749
Synonyms: response to glucose stimulus
Parent terms: is a response to hexose
Child terms with annotated genes: cellular response to glucose stimulus (6)
Aspect: biological process
Evidence codes: IDA direct assay; IMP mutant phenotype

Genes annotated directly (4):
- lepr (leptin receptor): acts upstream of or within, IMP PMID:26903647
- vegfaa (vascular endothelial growth factor Aa): acts upstream of or within, IDA PMID:26276677
- ins (preproinsulin): acts upstream of or within, IDA PMID:17446233
- ache (acetylcholinesterase (Yt blood group)): acts upstream of or within, IDA PMID:25157430

Further genes annotated to more specific terms (6):
- abcc8 (ATP binding cassette subfamily C member 8)
- cyp7a1 (cytochrome P450 family 7 subfamily A member 1)
- ptprn2 (protein tyrosine phosphatase receptor type N2)
- ptprna (protein tyrosine phosphatase receptor type Na)
- ptprnb (protein tyrosine phosphatase receptor type Nb)
- slc39a14 (solute carrier family 39 member 14)
